vacuole organization
Rattus norvegicus, Gene Ontology annotations

A process that is carried out at the cellular level which results in the assembly, arrangement of constituent parts, or disassembly of a vacuole.

Identifier: GO:0007033
Synonyms: vacuole organisation
Parent terms: is a organelle organization
Child terms with annotated genes: lytic vacuole organization (79); vacuole fusion (3); autophagosome organization (95)
Aspect: biological process
Evidence codes: IBA biological aspect of ancestor; IEA electronic annotation; ISO sequence orthology

Genes annotated directly (7):
- Atf2 (activating transcription factor 2): involved in, ISO
- Npr2 (natriuretic peptide receptor 2): involved in, ISO
- Rufy4 (RUN and FYVE domain containing 4): involved in, IEA
- Vps11 (VPS11 core subunit of CORVET and HOPS complexes): involved in, IBA
- Vps16 (VPS16 core subunit of CORVET and HOPS complexes): involved in, IEA
- Vps4a (vacuolar protein sorting 4 homolog A): involved in, IBA
- Vps54 (VPS54 subunit of GARP complex): involved in, ISO

Genes annotated directly: acts upstream of or within, ISO (6):
B4galnt1 Ext1 Man2a1 Naglu Fsip1 Fig4

Further genes annotated to more specific terms (166):
Osbpl9 Retreg2 Tfe3 Srpx Atg4c Atg16l2 Grn Ubqln1 Atg2a Atg16l1 Rab1a Tfeb Pdzd8 Hook3 Chmp5 Wipi1 Tpcn2 Atg3 Map1lc3b Irgq Ap4m1 Ap5z1 Pacs2 Coro1a Tp53inp2
Lamtor1l1 Synpo2 Ulk2 Zkscan3 Elavl1 Arfip2 Traf6 Gba1 P2rx7 Vmp1 Becn1 Bnip3 Chmp3 Ppt1 Ykt6 Tpp1 Atg7 Gabarapl1 Clvs1 Rab1b Hook2 Mbtps1 Abca1 Rab7b Pik3c2b
Hid1 Atg10 Rab33b Ulk3 Atg9b Ifgga2l1 Clvs2 AABR07028902.1 Atp10b LOC134484162 Hexa Myo7a Stbd1 Hook1 Hexb Washc5 Atg2b Tmem175 Gabarap Gaa Osbpl10 Rab33a Tcirg1 Syt7 Tmem63a
Becn2 Map1lc3a Ubqln2 Atp2a2 Retreg3 Gimap6 Ttpal Atg12 Atg4d Rab14 Osbpl11 Stx12 Pi4kb Lrba Mfn2 Vps35 Lyst Atg5 Mfsd8 Wdr45b Emc6 Ambra1 Cln8 Rab23 Pik3c3
Hps1 Spg11 Wdr45 Hsd17b1 Rab20 Pla2g5 Atg4a Lamtor1 Arf5 Lyset Atg9a Lrrk2 Acp2 Tom1 Dnajc16 Ifgga4l LOC134483037 Rab7a Pikfyve Ifi47 Ctsd Atp13a2 Hps4 Sting1 Arf1
Atg4b Fhip1b Cln5 Tmem41b Gnptab Creg1 Tp53inp1 Atg13 Rab19 Cln3 Stx17 Rab34 Arsg Ap3b1 Snapin Psen1 Smurf1 Aktip Rab39a Zfyve26 Irgm Rab43 Retreg1 Igtp Arl8b
RGD1559575 Rb1cc1 Pik3c2a Elapor1 Wipi2 Lipa Idua Gabarapl2 Atg14 Tmem106b Gusb Trim32 Vps18 Ulk1 Epm2a Atg101
